Organism: Danio rerio
Source: Gene Ontology annotations
Aspect: biological process
Evidence codes: IBA biological aspect of ancestor; IEA electronic annotation; ISS sequence or structural similarity

Genes annotated directly (3):
- irs2b (insulin receptor substrate 2b): involved in, IEA
- tbc1d1 (TBC1 (tre-2/USP6, BUB2, cdc16) domain family, member 1): involved in, IEA
- tbc1d4 (TBC1 domain family, member 4): involved in, IEA

Genes annotated directly: involved in, IBA (7):
lpin1b, trarg1a, lpin2, dennd4c, insig1, pkmb, prkci

Genes annotated directly: involved in, ISS (4):
cpeb1b, otop1, rab13, slc39a14

Further genes annotated to more specific terms (19):
- irs1 (insulin receptor substrate 1)
- irs2a (insulin receptor substrate 2a)
- irs4a (insulin receptor substrate 4a)
- grb10b (growth factor receptor bound protein 10b)
- irs4b (insulin receptor substrate 4b)
- si:ch211-284e13.4 (si:ch211-284e13.4)
- pik3r3a (phosphoinositide-3-kinase, regulatory subunit 3a (gamma))
- gsk3bb (glycogen synthase kinase 3 beta, genome duplicate b)
- bcar3 (BCAR3 adaptor protein, NSP family member)
- igf1rb (insulin like growth factor 1b receptor)
- gsk3ba (glycogen synthase kinase 3 beta, genome duplicate a)
- si:ch73-335l21.1 (si:ch73-335l21.1)
- pik3r3b (phosphoinositide-3-kinase, regulatory subunit 3b (gamma))
- pik3r1 (phosphoinositide-3-kinase, regulatory subunit 1 (alpha))
- slc2a12 (solute carrier family 2 member 12)
- insra (insulin receptor a)
- c2cd5 (C2 calcium dependent domain containing 5)
- stxbp4 (syntaxin binding protein 4)
- akt3b (AKT serine/threonine kinase 3b)

GO term: cellular response to insulin stimulus
Any process that results in a change in state or activity of a cell (in terms of movement, secretion, enzyme production, gene expression, etc.) as a result of an insulin stimulus. Insulin is a polypeptide hormone produced by the islets of Langerhans of the pancreas in mammals, and by the homologous organs of other organisms.
Identifier: GO:0032869
Parent terms: is a response to insulin; is a cellular response to peptide hormone stimulus
Child terms with annotated genes: insulin receptor signaling pathway (19); glucose import in response to insulin stimulus (1)
